Set: intra-Golgi vesicle-mediated transport (GO:0006891)
Species: Caenorhabditis elegans
Database: WormEnrichr library Coexpression Predicted GO Biological Process 2018
Set type: genes predicted for the term from their co-expression with genes already linked to it

Genes (200):
aars-1, aars-2, acl-11, acly-2, agef-1, aka-1, algn-8, ani-2, app-1, B0041.5, C04G6.4, C17G10.1, C47E12.2, cars-1, catp-6, cdc-48.1, cdc-48.2, cdk-11.1, chc-1, chin-1, clh-5, clk-2, cogc-1, cogc-2, cogc-3,
cogc-4, cogc-5, cogc-6, copa-1, copd-1, copg-1, coq-8, cox-15, cpb-1, cra-1, cul-3, dagl-2, ddl-3, dhhc-6, dis-3, disl-2, dna-2, dog-1, ears-1, egl-45, ego-1, eif-2A, erfa-3, erl-1, exo-1,
F25G6.9, F30F8.9, F44E7.4, F52C6.3, fan-1, farl-11, fars-1, fars-3, fbf-1, fbf-2, fdps-1, fem-1, fkb-6, fntb-1, gck-1, gen-1, gex-3, ggtb-1, glh-2, glp-1, gly-3, gmps-1, golg-2, gop-1, gpi-1,
haf-6, hcp-2, him-1, hmp-2, hpo-29, hpo-9, hrpk-1, hsp-4, hsp-90, iars-2, ile-1, ima-2, imp-2, ints-2, inx-14, K12D12.5, kars-1, klp-19, madf-8, mars-1, mes-6, mogs-1, mppb-1, mre-11, mrps-15,
msh-5, msh-6, mtg-1, mut-14, mut-7, natc-1, nfx-1, nish-1, nkcc-1, nmy-2, nos-1, npl-4.2, npp-14, npp-6, npp-9, nra-2, nuaf-7, odr-8, orc-1, pars-1, pas-4, phka-1, pifk-1A, piga-1, pigg-1,
plk-2, pms-2, polk-1, polq-1, ppgn-1, prde-1, prg-1, pst-1, pst-2, ptr-2, puf-5, puf-8, qns-1, R06F6.8, rde-1, rfth-1, rml-1, rpn-1, rpn-2, rpn-5, rpt-1, rrf-3, rsa-2, rtel-1, sac-2,
sart-3, scc-3, sdha-2, sec-16A.1, sec-23, sec-31, sec-61.A, sep-1, skih-2, skpt-1, smgl-1, spe-5, sphk-1, sqv-2, sqv-7, szy-4, T05H10.1, T12C9.7, tars-1, tat-3, tat-5, tbc-3, tbcd-1, tbck-1, toca-2,
tpst-1, trm-1, tsn-1, tufm-2, uba-1, uba-5, ubh-4, ufd-3, vacl-14, vha-7, vps-16, vps-35, vps-51, vps-54, wrn-1, xpo-3, Y41D4A.4, Y45F10D.7, Y54E10A.11, Y55F3AM.9, zipt-7.1, ZK973.1, zwl-1, zyg-8, zyg-9
